# increased tumor incidence following infection

Organism: Mus musculus
Source: Mouse Genome Informatics, Mammalian Phenotype annotations of single-gene genotypes

greater than the expected number of neoplasms in a specific population after infection with a pathogen in a given time period, usually of a specific type

Genes whose perturbation gives this phenotype (3):
- Il6 (interleukin 6): Il6<tm1Kopf>/Il6<tm1Kopf> PMID:36103821
- Rag1 (recombination activating 1): Rag1<tm1Mom>/Rag1<tm1Mom> PMID:36103821
- Samd9l (sterile alpha motif domain containing 9-like): Samd9l<tm1Homy>/Samd9l<tm1Homy> PMID:24029230; Samd9l<tm1Homy>/Samd9l<+> PMID:24029230

Identifier: MP:0012563
Parent terms: is a increased incidence of induced tumors
